lutropin-choriogonadotropic hormone receptor binding
Mus musculus, Gene Ontology annotations

Binding to a lutropin-choriogonadotropic hormone receptor.

Identifier: GO:0031775
Parent terms: is a G protein-coupled receptor binding
Aspect: molecular function
Evidence codes: ISO sequence orthology

Genes annotated directly (1):
- Atp2a2 (ATPase, Ca++ transporting, cardiac muscle, slow twitch 2): enables, ISO
